# RUNX2 (RUNX family transcription factor 2) (part 2 of 4)

Organism: Homo sapiens
Source: TFLink, small- and large-scale evidence

Targets, continued:
ITPK1, VPS45, VPS51, TMEM169, VAMP5, MALSU1, TCTN1, ZNF543, BNC2, RPN1, CDC25A, PDE6D, IFT52, RHEB, SEZ6, MGST3, MPPED2, GPT, GET3, ESPL1, ASCL5, SETDB1, FBXO47, DHX35, BLTP2,
SLC2A12, MET, NUPR1, ELOF1, RNF31, FBLN7, WDR19, YES1, SYNE1, TYSND1, LTK, IMPA1, LINC02961, RGS7, TEKT1, IHH, DCAF6, BCL2, SCGB1C1, CYB5R1, JRKL, TMED7, ZNF584, ESR1, TYRO3,
ASCC2, ODAPH, PSME1, YWHAH, CCNJ, SH3YL1, MEIOSIN, TMEM33, DNAJB9, B3GALNT1, DUSP28, FAM43A, NPAS3, LTA4H, C1orf56, ARC, ZNF664, MAPK6, MARCKS, CYP24A1, COA8, TRIML2, PRSS48, CRYGN, SPECC1,
PPP1CA, TOP1, EVPL, ARMC8, BICD2, MESP1, HOXC5, MEX3A, EME1, MS4A6A, EXOSC4, EFCAB6, CMPK1, DCLRE1A, RAB3D, TRAF3, TMEM263, LPP, MBD2, KHK, RABGAP1, AEN, KDSR, SEMG2, IMPG1,
LMNTD1, NCOA3, NDRG4, C2CD3, AJM1, VWDE, LHFPL7, RWDD2B, SIPA1L1, HYOU1, MEIG1, IGSF11, FRRS1, PYURF, SERPINE1, BABAM2, WHAMM, BRPF3, CIMAP3, SGO1, SERTAD2, TOP2A, CCPG1, POGLUT2, PLA2G4F,
KDM5A, BDP1, IVD, S100A1, KDM5D, RCCD1, B3GALNT2, PYCARD, CPQ, ARF5, KHDRBS1, NUDCD2, PPM1M, KRTAP20-2, MEIS2, DGKQ, PKMYT1, AP5S1, MAP7D3, BCL2L13, TEDC2, SLAMF8, PCNA, BLTP3B, FOXK1,
GRAMD2A, LIMA1, KTI12, RETREG1, ZNF555, POC5, DGAT2, CBX1, PPIF, HDAC11, PTPRQ, KIF7, ANGPTL4, STOML2, SUCLA2, NUDT16, ACYP1, RUNDC1, AAK1, P4HA2, BMPR1A, SMIM19, FAM180A, ERC1, OSR1,
IFITM5, OXLD1, NUP188, ARFGEF1, GALR2, PSENEN, SNTA1, PUM3, C1QTNF3, DNAJC13, ADGRL1, USP6NL, SLC35B2, ZCCHC4, HIBADH, NFASC, FADS2, DEPDC4, MRPS9, MLYCD, MBD5, ANKRD20A2P, DOCK2, ZHX1-C8orf76, TCF7L2,
DAND5, PATZ1, PRKDC, RECQL4, STK3, MKNK2, MADCAM1, STOX2, SMG6, THG1L, CTU2, DCBLD2, NFU1, ATP11C, APOBEC3F, MARCHF4, DSCR4, LCP1, ATG14, TMIGD3, KBTBD4, EVL, RASSF6, C10orf55, GHRHR,
POR, THOC6, DENND1B, RAB39A, KATNB1, POLRMT, VCP, IGHD3-9, FKBP7, PIPOX, EP300, CIROZ, TOP3A, VAMP1, KATNIP, COL19A1, HIP1R, TRPM4, CASTOR3P, ZBTB16, ELANE, GMIP, SAMD3, VPS13D, ARPIN,
FAM86C1P, IL6R, RICTOR, UBE3B, P2RX5, FANCL, PENK, SAXO6, MAT2B, EPYC, CMTR2, PBX4, RNF20, PRNP, KLHDC4, UFM1, XRCC4, P4HTM, STEEP1, JADE3, SH2B2, SMIM8, DDR1, TBC1D2, F2,
ZNF311, GPR62, VIT, EMP1, NINL, NEK8, TUBA4B, INTU, CFAP61, BICRA, HOOK3, BATF2, GABPA, TUBB2B, ENPP5, CYP51A1, LRRC74B, CHD1, NRAS, PIK3AP1, MRS2, ABCA4, PDRG1, RHOD, TMEM101,
TMA7, ITGAE, ZNF777, FBXL5, NEDD9, RWDD4, JAG1, CDS1, SELENON, DCK, DAPK2, ZNF75D, CACNB1, UBE4A, TPM2, GPCPD1, TFIP11, ACKR3, CBFB, PTGER3, RPUSD3, DCTD, ASAP3, CRYM, SRSF8,
TEX15, ADAMTS2, S100A5, DGLUCY, GABARAPL1, MC5R, KCNJ9, ZCCHC8, SCUBE3, COG6, PIGT, ABHD13, ADPRM, AKR1D1, GNAS, COL21A1, FANCM, INAVA, SEPTIN8, DGCR2, ZNF837, KPNA4, SEPTIN5, KAT6A, CYP2U1,
ELOVL6, MRPL44, RAB23, GAREM1, CEP89, DDB2, RASA2, POLR3G, FRMD4B, RBM8A, RPP40, ZNF599, SMIM20, ASNSD1, GNPTG, TEAD3, ATOX1, PCBP2, PLCG1, SUSD5, HOXC8, PRKX, GNE, CDCA2, PRP4K,
SH3GL1, MAFA, KYAT1, ZNF746, DPYD, ZBTB7B, MAN1A2, PWP1, SPATC1L, KRT10, H2BC15, LETMD1, GOLGA4, NUDT14, MPC1, MTX3, PINX1, IL1R1, FUT8, SLC25A33, NRM, F2RL1, NRG2, DDOST, MPP1,
FAM218A, VWA5A, CREB3L2, MGAT5B, ENO1, COL5A1, CLDND2, MAPKAPK3, SERPINB10, FBXO32, KIAA1586, PDCD4, RIPOR3, PPP1R14B, FMNL2, MRPS35, TENT4B, AP1AR, POLE3, SOCS6, DNAJC19, PHOSPHO2, SGIP1, THAP7, RUFY1,
C2orf15, CCL13, AGBL3, RAD23B, TCF7, PSMA7, LPIN1, LHFPL5, POFUT1, PCSK6, STAM2, SLC5A11, CCDC85C, IGSF6, DBF4, TBC1D22A, BHLHA15, EHD4, CDK2AP1, ATP2A2, ZNF132, STYX, IQCN, TBX18, ABHD17B,
AP5Z1, LRP1, UTS2B, BPIFB6, CXCL8, PTPRB, CTNNBL1, SNF8, ASH1L, KIF5C, C5orf46, LYAR, SETD1A, MLLT3, MELTF, ANAPC5, OPRL1, SIGLEC9, H2AJ, NUDCD1, WFDC2, RPS6KA6, INVS, OSBP, KRTAP10-4,
TSNAX-DISC1, JMJD7, YTHDC1, ARHGEF40, F7, MRC2, AFG3L2, CFAP276, KLHL21, B3GAT3, BTBD3, RNPEPL1, PRPH, YJU2, HCAR1, C19orf38, IQGAP3, GNA12, GNPNAT1, RPAP3, DHX16, ZNF256, RRP9, OSBPL10, ACSM5,
CLEC9A, COQ10B, SLC45A3, SNRNP70, MARCHF9, FUBP1, MROH2B, FASTKD2, SWSAP1, STRN, TLE1, SPTY2D1, BTBD7, MSMB, EGR1, BDKRB2, KCNC4, ZNG1E, KIF2C, SYTL4, PKIA, RNF43, STPG1, QSOX1, EBI3,
WASL, GORAB, KCTD13, DNAJC17, MYOF, MAPK8IP2, TRIM62, PRTG, TRIM40, SGK2, GRK5, ZFP42, TMEM178B, TSG101, DRG2, TRIM4, CC2D2A, MATN3, CCDC181, RRN3, PSMG3, PEX16, RELL2, MTFP1, RNF113A,
EZH1, RPL23A, WNT9A, ALKBH2, CTDSPL2, HRH3, TRIM59, GALT, OCC1, ZNF296, NR4A2, TMEM62, ZCCHC7, ADIPOQ, LRIG1, MOCS1, LCN2, ZNF625, MBP, C8orf33, ZBTB46, ACSL6, EEF1G, DACH2, MRPL19,
C11orf97, DCP1A, COXFA4L3, HSD17B10, ZFP91, MARK2, ZBTB37, RRAD, ADGRL4, ST8SIA2, TENT2, OTULINL, RBL2, SLC25A16, IGHMBP2, TBC1D2B, TRAV8-2, NFYC, BMI1, SCPEP1, CCDC86, PRMT2, SNRPB, STRIP1, TYMP,
GPA33, COLGALT2, PPARG, DRC3, RPS26, C5orf15, SMAD2, GPR137B, SLC36A3, TCAF2, KDM6A, ATP5F1E, DPY19L3, IFIT2, MADD, UGT3A1, YBX2, NLRC5, BORCS7-ASMT, NTPCR, FYB2, PSMD11, OLFML2A, MCRIP1, DNAAF9,
MTLN, CEP85L, BTBD10, THAP10, DDX59, ACVR1C, IL12A, POLR3F, PRKRA, GNB5, TNFAIP2, MYL3, RAB29, ITFG2, ULBP1, CFAP300, CHST14, PRPSAP1, RETSAT, CSNK1G2, CACNA1F, GLIPR1, CAPN8, NEK7, ZFAND2A,
TRIP12, RHOBTB2, MDM2, AKAP10, XPO7, VAX2, BBS4, SESN2, S1PR1, SLC6A17, PTK7, CRIPT, MBOAT2, AMER3, HSD17B1, FREY1, SCP2, NAIF1, SP3, ZNF35, PIN1, EHD2, CD68, SPRY1, ZFAND6,
PYGO2, AGMO, DIPK1A, B4GAT1, S1PR2, BAD, CYP1B1, DDO, EPS8L3, CAMLG, CCNB1, DIO2, OPA1, S100A12, CHCHD3, TNRC6A, SEC14L1, SEC63, STAG1, SNORC, TNNC1, NAGA, SVEP1, PTPN1, SLC25A1,
MVB12B, CPVL, MPST, ZBED11, ANKRD54, GCSAM, BOLA1, SLC6A13, MARK1, FMO5, MRPS15, RMI1, TXN, PBDC1, PPL, ATP2B2, ZNF460, ARNT2, PAGR1, CLDN2, GPATCH8, MST1R, SLC7A11, DBNL, NFRKB,
CISH, ANO1, AKT2, C21orf91, NFKBID, SERBP1, UNC45A, ELOB, PRR5L, FAHD1, RASSF4, FBXO17, GDF5, ZNF546, COPS6, H2BC13, DROSHA, RYBP, DIS3L, GPR85, PRKCI, SMYD3, LSG1, MDFIC, CABLES1,
DDX24, PIK3R5, CBX6, P2RX3, GOLGA5, ZC3H11D, CA14, ACTG1, MME, ZNF45, ZKSCAN7, PTBP3, GGPS1, SYNGAP1, VPS16, RIN3, TRNT1, RPS18, CRY1, STIMATE-MUSTN1, NCOA5, MATCAP2, GMFB, RHBDF1, XKR5,
BCAM, NME7, GUCD1, PSMD8, LDHA, NDUFAF8, KCNMB4, ERICH1, THAP6, ANKS3, IQGAP1, RAB40A, HOXA6, RIGI, CNNM3, KCNJ10, PLEC, TPRN, SAT1, HSPA5, VPS9D1, CFAP95, ZHX2, CISD2, SAP30L,
C11orf98, EHBP1L1, ZCCHC17, CIMIP2B, PCNT, TSPAN32, H2AC14, FTO, CACYBP, NAA35, MAP2K1, PRRC2B, CALB1, GPC2, PMM2, APBB1, SRBD1, TUBB6, TPBG, ADARB1, ERLEC1, AP1M1, TSPAN7, TEX22, ZNF473,
GIT1, TMEM184C, SCCPDH, MCF2L2, C2orf92, RCN2, DPM1, RIPOR1, OPHN1, AHNAK, SIRT1, HSPBP1, LIMK1, PSMB10, FAM32A, POLR1B, DSE, ZNF786, RALY, CD34, KLHDC3, ZBP1, SLC30A9, UBAC1, DDN,
UBN1, RPS27, TANK, TMEM217, IL18RAP, RNF32, ARHGEF12, ANKRD18B, TCIRG1, MAP4K1, POLR2D, ZSWIM7, SLC4A3, ST6GAL1, PLAA, CD80, TARDBP, EXD1, CCDC51, DENND5A, DDX25, TMEM219, TMEM132A, ORAI2, NIM1K,
SKIDA1, JAM2, ATP23, GART, CHUK, IRS2, SMIM43, DSC2, STXBP1, IDH3A, COL1A1, CCDC71L, RBM33, HOXA4, SLC37A2, SNAP47, EFNB3, ZFYVE27, PAXX, PIANP, CCDC107, RNF217, DAPK3, ADIPOR1, SPARCL1,
FAM168A, PLRG1, CCT2, ECEL1, GFOD1, SYNC, MED17, FHIT, DDX55, FARP2, PNRC2, GATAD2B, CORO1C, MACO1, STEAP4, GTF3C6, GIPC1, PRR7, TNRC6B, AOC3, SHROOM1, GEM, DGKH, FAM228B, WDR3,
CATSPERZ, APPBP2, GNG10, CRACDL, C1D, C1orf141, C11orf91, ZBTB2, AUP1, CFAP58, PSMD10, LHFPL2, MYCBP, NFXL1, RNASE4, THADA, ACOT13, FBXO11, LMAN1, TASOR2, GOLM2, FNTB, TGIF2-RAB5IF, MIEF2, GRB10,
NUMBL, SLIT3, STK10, TP53, OR52Z1, ERG28, RASL12, NRIP3, TUSC2, SH3PXD2B, TACR1, TCTA, CDK2AP2, MGST1, EEF1AKMT4, CHKA, CD248, REST, PPP3CA, RAD23A, STIMATE, GRB7, EIF2S3, SUSD1, IFTAP,
SH3BP2, MRPS26, KCND3, EGLN3, SLC49A3, ZNF497, RAB33B, SH2D1B, ZNF549, ARL6IP5, TDG, RHNO1, AP3M1, SPA17, SPIN4, DCUN1D4, SLC16A10, TMEM79, PRCD, QRICH1, EXOG, PRDM11, MED13, CNRIP1, POU2F3,
LHFPL1, HSPH1, ADH5, LURAP1L, MYOZ2, PRUNE1, RNPC3, CAST, MASP2, ATF6, PRR11, DAGLB, PTPN13, MSLNL, TARBP2, ARID3C, MIS12, C2, ATP5MJ, OVOL1, NSUN5, STOX1, FAM222A, SRPK2, UIMC1,
FBXO25, NEDD8, ZDHHC5, SLC46A1, SULT2B1, IGLV4-69, SNTG2, SEC14L6, TMX3, NDUFAF7, PIGQ, ZNF438, SHC4, NTN4, RRM2B, PKD1, TRAF7, PEDS1-UBE2V1, DCXR, LRRC8E, DKC1, MIB2, HS3ST3B1, CEBPA, HTATIP2,
HECA, UTP14A, CACNG6, GNG3, CSGALNACT1, RERG, ADCY3, HELZ2, ABL2, LPAR3, NEGR1, PALM, ARHGEF37, DEPDC1B, ZNF81, MORN1, NMBR, SLC25A42, TSC22D1, SHFL, MYOM2, CLOCK, CERS5, SDS, USP10,
CCDC9B, CCDC183, ZNF324B, RPF1, TRMT13, PIGP, ZFY, SUSD6, SLC35D3, GNL1, C4orf36, SSX2IP, HEMK2, TMOD3, FIRRM, TGM2, FOXJ1, BTBD6, RBM20, DMC1, ZNF211, TTC9B, MACROD1, PLEKHG3, SHISA2,
MCM10, MTX1, WDR36, HSD17B11, PELI2, NCR3LG1, ASAH2B, FGF16, CCDC61, SERP1, DPY19L4, TMEM238, NIPSNAP1, DDX28, DACT1, TLDC2, DNAAF8, SLC39A10, NEK2, SIRAL1, DFFA, ANKS1B, PTCD3, RPS7, CCDC121,
USP45, ANKUB1, PABPC4L, CSAG1, LRRC3C, VIM, CDADC1, ACACA, TCP11, NXPE3, GCFC2, SKIC8, PJVK, COQ7, ATE1, IL21R, JDP2, GIPC2, ZNF487, EXTL1, EBPL, DPCD, PDSS2, CATSPERT, SLC4A8,
SNRK, FZD5, PRKD1, TCEA3, FERRY3, WDR1, SMKR1, MIDEAS, OSMR, SLC38A11, PRKCSH, ADPRH, HDGFL2, LEFTY1, ACTN3, LRRC9, DDX60L, BLZF1, HPRT1, SLC43A2, WDR11, POLR2I, MON2, TAF1D, RUNX1,
LAMA4, ELP4, CACNA1C, SLFN11, CDH6, GADD45G, TBCB, CCR3, ZNF597, RIPK1, RNF39, NELFB, EIF4EBP1, PRKD2, FAM24B, TTF1, BTN2A1, ZDHHC6, ARHGEF10L, B4GALT6, PRDM5, SHPRH, TESMIN, LRRC71, TBC1D8,
ADAMTS14, CNOT12, OXTR, TMTC4, SERINC4, HES5, BHLHE40, GTPBP10, NUP37, SPDL1, SGSM1, TESK1, LMBR1L, SYK, SGTA, WDHD1, BPGM, RNASE2, MDS2, GAL3ST2, GBP4, EPGN, GPC6, NRARP, MRPL57,
TXNDC16, NSMCE2, INTS12, MMP15, NUP210, RSL24D1, ANKRD10, DHODH, ZMIZ1, IZUMO4, DLL1, USP41P, TMEM97, KCNJ2, RPL37A, SIDT2, SSH2, IKBKE, MKRN3, TMEM45A, BRIP1, ACSF2, CXCL3, CUEDC1, SLC16A9,
HDAC5, EFCAB7, CNTNAP5, BHLHA9, ARSJ, ITPR3, EPB41L5, MRPL33, PAOX, ACTRT3, LRRC46, AAR2, NOS1AP, TMEM50A, MORN3, HS6ST1, DIO1, CCL26, BSND, IL6, FBL, STPG2, LARS2, SMG8, OSTM1,
SYT17, PCDH18, LRP5L, GOLT1A, EIF3B, RPF2, PNPLA5, KMO, DEFB134, DDA1, RAI14, ZNF316, PRDX1, AMD1, PTCH1, RTP4, ZSWIM5, CASZ1, CYTH2, PLCB2, LDHC, FAM20C, PLOD1, PAN3, TOLLIP,
DDX39B, PRAC2, MBD4, TMEM47, ZNF564, ZNF174, RUNX1T1, RAD21L1, ADK, KIAA0319L, RAB43, H2BC11, TCF7L1, KCNN4, SLC1A1, NDC80, EEIG1, BIRC3, STAT3, NBPF26, SPAG1, RAB32, FOXQ1, CAP1, EPHB4,
KRT2, CXorf58, RAD54L2, ACTMAP, GET1, S100A8, PIH1D2, CLTB, GALNT6, INPP5A, BBLN, USP7, ALG9, STAG3, SLC18A2, DNAJC25-GNG10, SWI5, MCM7, IPO7, FBXO4, MLH1, SOD2, PPIH, PHLDB2, ZNF408,
GRIPAP1, CCDC97, NKTR, ARHGEF9, AIFM3, RPP25, AP4S1, FER1L5, TRIM2, NECTIN1, FBXO28, TEX9, VWA8, UBE2J2, MBNL1, VAV1, NAA80, GCNT1, CXCR6, CD3D, SREK1IP1, MORN2, CLCF1, USP30, SNX16,
TEN1, SMCR8, DRC10, MTNR1A, TMEM218, MYOC, DNAJC10, PPP1R2B, ZC3H15, IP6K3, OCM, CEP104, MASTL, ZBTB41, CEP120, TAGLN2, C6orf141, ACBD4, COXFA4L2, FAM124B, AP2B1, COX8A, DYNLL1, TMEM91, NQO2,
SPOPL, DNAJC2, TRMT6, TSPAN33, FLNA, GTF2A1, CHPT1, PHF21A, BFSP1, RAB10, LCMT1, NRGN, ZNF32, TM2D2, AREG, P3H4, PKP1, RFTN2, FSIP1, ZIC1, ADAT3, VAPB, CIRBP, LANCL2, DECR1,
SUPT20H, ACSL1, CREB3L3, ZDHHC2, NDUFB5, ZNF850, RACK1, HMGXB4, SMC4, RNFT1, RBBP8, TIMM17A, PDXDC1, RPGRIP1L, SRP14, CDK3, PPM1E, RELB, GYG2, LMAN2, PHF19, STK16, ESR2, CELA1, NF2,
ZNF628, LIAT1, CEP83, AGTRAP, GTPBP6, ARHGAP6, KDELR2, VMA22, SERPINB7, ZWINT, SKIC2, LTB4R, LEMD3, ZNF17, MCRS1, ERGIC1, BNIP3, RBPJL, DCAF17, USF3, AVEN, SMARCA5, UVSSA, BRINP3, RNF145,
TGM5, ZNF571, NDUFS1, INKA2, SLC27A2, ZFAND3, TYW3, CYC1, RNF224, CFAP44, ARPC1B, PIWIL2, SLC35A2, CDC45, VPS37B, AHCYL2, IMP3, H2AC12, GAB2, TCP11L2, MLLT1, POLD1, ARVCF, WDTC1, EPHB1,
VTI1A, SNAP29, TRIM66, HMOX2, ANKFY1, B3GNT2, KCNK12, CAMK2N2, TCEA1, GOSR2, COL8A2, C19orf48P, ABCD2, TMPRSS4, CNPY2, KCNQ4, RPLP1, RNF216, ZNF470, MYO7B, PRPF4, ABCC8, POPDC3, TMEM270, SALL4,
CHIT1, METTL6, CHFR, QRSL1, YAP1, RPL18A, MTMR4, ATG101, SGSM2, TNNC2, USP32, B4GALNT4, SEMA6C, STX16, IPO8, ZNF79, FBXO5, SMURF1, ZNF836, AASDH, LRP8, ZNRF2, RAPGEF2, ZIK1, LYSMD4,
HDAC7, RNPS1, ALKBH1, EPN3, IFT70A, NPR3, FEM1A, UQCC6, SFI1, NRN1, GCNT3, ANKRD36B, DTYMK, KIF13A, ACTN1, UTP6, ANKMY2, SLF2, HCCS, COG8, TJP1, RPS10, FRAT1, SRSF10, RNF208,
BCO2, NOL3, PEMT, RNF19A, RNASE11, TCAF2C, ACP6, CRYBG3, UBL3, PLEKHH2, WIPF2, MTARC1, PDS5A, FAAP100, COL5A2, IK, HCFC1R1, ADAMTSL5, PPP2R5B, SPG21, PDLIM1, FXYD2, IGFALS, LRCH3, TRAPPC4,
SEC14L5, CHD7, C2orf81, SIL1, ASIC3, PPP1R12C, NIBAN3, KLHL25, WDR93, AARD, KRT1, PMEPA1, SLC22A5, KCNK6, RORA, GPX1, OAZ1, PPM1A, CPLX3, RTP2, FAM114A2, ANKRD44, ACTR6, DPH6, RAET1G,
SLC9D1, LRIG3, RALGPS1, ZNF337, ADH1C, SDHA, ATRN, COMMD2, SMIM7, WDR33, ACBD3, TRAM2, CRISPLD2, AP3B1, CEP164, DDX51, XYLT2, FAM53C, TLE4, ZNF143, AHCYL1, RCOR1, IGF2R, ASXL2, YME1L1,
GBA2, ODAD1, CIMAP2, ITGB7, GALNT4, TCEANC, ASB13, CNTNAP2, PTPN4, KATNBL1, AGAP1, TMEM106A, LRRC20, MAP2K7, ETV5, E2F5, SLC25A51, ODF2L, TLE2, PLAGL2, SMC5, FOXO3, FAM216A, ARL4D, NHSL3,
TIGD3, TYW5, TEX13D, TMC4, CCDC200, ZNF414, CD47, RAPGEF5, PPP1R36, ZNF8, ACOT12, SLC39A7, WHRN, RAPGEFL1, ARL6, EXD2, ZXDB, TMEM158, ANXA7, HNRNPA3, MRPL16, LPGAT1, LCORL, KNTC1, CDR2L,
SERF2, MARK3, SLC11A2, DRC9, MED21, KLRG1, FAM168B, ZSCAN12, FCF1, EAF2, ITFG1, C11orf21, TBR1, SPMIP4, UQCRQ, NBPF15, C1orf122, HRCT1, ACOX3, KANK3, SMG7, CX3CL1, ZEB2, ITGBL1, STX4,
CFAP251, H1-3, PSMD6, ABCA8, C15orf61, GPAT3, SRSF2, RPP14, TLL2, SLC25A25, EFL1, C3orf36, ATL3, COQ6, HOMEZ, RGL3, TBC1D4, DHRS12, GPN2, FBXL19, SIK2, TGFBR1, MFAP3L, CTXN1, C1orf52,
RNF225, CD164, TRIM17, NR0B2, HAUS2, LYPD3, TMEFF2, ARPC1A, SEPTIN7, CTDSPL, KBTBD6, APOLD1, AFTPH, SYNJ2, TBCCD1, ADAP2, PRKACA, KRT8, PRKD3, NT5DC2, CA11, PIP4P2, FAM20B, FXR1, BEND7,
RFC3, MORC3, INO80B, CCDC13, FMNL1, TBC1D22B, PHKG2, SLC25A39, PAF1, NIPAL1, NUGGC, SOCS3, GAA, BLMH, UBE2J1, BLID, PODNL1, RPS6KA1, CIAO2A, PNO1, GIN1, NDUFV3, ZNF329, EIF2B5, TRIM28,
INTS14, GRAMD2B, RAB4A, CRADD, TMEM52, MAB21L4, SEC22C, ZNF787, TMEM106C, CFAP57, MRPL38, EIF6, CHORDC1, BLVRB, NR2F1, ZBED8L, PISD, AOX1, NONO, FAM111B, CSF2RB, CFAP97D1, PPM1K, C2orf68, MRPL47,
ZMYND19, DPP3, POLR1H, ZNF594, TDRKH, NDUFAF4, KCTD20, CKM, RASSF8, AURKC, DCTN2, MYO1C, ATP6V1E2, PHACTR3, PARG, RRAS2, JAKMIP3, TPGS2, DNAJB1, SLC26A11, CAPN14, URGCP-MRPS24, LRRC45, RDX, TTC7A,
RHOT2, ALG8, MTA2, NAA40, RMI2, SLC2A11, ZNF691, PTS, C17orf100, DNAJC22, GDNF, SGCB, BID, BAX, NCSTN, WWP1, MRPL13, SCAF1, CIRSR, MYOCD, TSACC, OVGP1, HNRNPH1, SRSF11, PLCXD3,
DYNLT3, RCSD1, THAP5, CLNS1A, RPAIN, FXYD1, DOCK5, SNRNP40, ADCK2, HS1BP3, KLHDC1, BARHL1, ARHGAP26, HDIP1, PLEKHA6, TSPAN2, TYW1, ZNF627, HOXD1, ZNF692, PALS1, RPL34, CELF1, EFNB1, ZNF740,
ITGAV, FICD, CSTF2T, RASD2, PMP22, ZNF184, TRUB2, MYCBPAP, RPL23, NCOR1, SLC35E1, MAPKAP1, PTGES3L, TMEM154, ZFAND5, POLR1A, DLEC1, REEP6, SRR, BAP1, GSDMC, RAB25, LIPT2, GPAM, TPCN2,
ADISSP, IL13, ZNF75A, TRIB2, EXOC1L, SH2D6, CACNA1G, CRIM1, FAM124A, NUCLEOLIN, TP53I11, SYNGR4, DCTN4, BRAT1, RTBDN, SCNM1, CH25H, CASP6, SKP2, KCNK1, CCN2, LACTB, TMEM14A, TK1, RAB42,
STK17B, USP15, NKX3-1, ATP5F1D, ZFP90, NCAPG, ZNF419, NUDT8, TBC1D16, TTC34, TRAFD1, ADAM23, ZMYM2, SLC30A4, ATP6V1B2, DNAAF1, TGS1, SH3BGRL2, NUP93, DENND10, AFF1, ZBED8, ANKRD49, MYEF2, C8B,
FUCA1, TIAL1, TECTB, MTR, AKT3, SLC25A14, RIOK1, ARL3, C11orf96, FOXO1, CTTNBP2, HES6, GPR155, BRI3BP, TDRD7, CCBE1, GCA, FBXW11, MS4A15, GLYATL3, CTPS2, HYKK, RASEF, POT1, EPS8L2,
VPS50, TMEM151A, LHX9, PPP2R5A, APPL2, RPL18, PIGM, SACK1H, TESPA1, IPO5, TUBB2A, PLA2G6, RBM41, DAW1, JADE2, SENP2, LMTK2, CHMP5, CROT, ARID5A, ZNF671, ABR, GPN1, RNF144B, CDC42EP1,
PAIP1, GSTM4, C4orf33, CBY1, ABHD3, IDH3B, MGLL, ANKRD53, GARIN5B, LYST, BST1, FGF9, TIFA, KCTD11, PSAP, RHBDD1, LURAP1, PAH, RRBP1, DAD1, SH3D19, SEMA3F, SELENOW, FGF22, SPAG9,
CCL27, CYB561, ICMT, GPR161, PDE4D, METTL17, SARNP, DNASE1L1, PRKCE, AOC1, ENKUR, COL9A3, SCAMP2, UST, ANTXRL, CHTOP, TRRAP, PWWP2B, HYCC1, ATP6AP1L, ABCA6, TAF1C, MPIG6B, DHRS13, DGKK,
ANKRD45, LLPH, UBTD2, MDH1, CSPG4, SNN, CD46, NCKAP5L, PARP4, SHC1, ZNF114, MTFR2, GALNT11, SPNS1, ZXDA, DAPP1, RING1, YAE1, PLCD4, MRPS14, ELMOD1, ROR2, CDK18, AGPAT3, RAB5A,
GK, ACKR4, ADAMTS17, ZNF117, SAYSD1, TMEM141, CSNK1A1, UBALD2, SIRT6, CHCHD6, TATDN3, RPUSD4, NEO1, TTC19, GRK4, PPFIA4, KRT36, CMIP, MCM9, CDC50A, GPR27, HSPA8, C5orf47, NLGN2, RFXANK,
SH3GLB1, GIP, ATG5, EIF3F, DNTTIP1, TMEM126A, SSNA1, NAA20, C11orf24, NPM2, UPF1, MYEOV, ANKRD7, SUPT7L, FBXO9, TUBD1, PPP1R3E, PPEF1, MICALL2, WDR5, AHR, PSMB11, H2AC18, FYTTD1, TIMMDC1,
INO80, ARFGAP1, SPCS3, LDAH, GPX4, GRN, MAT2A, GLCE, SELENOK, IMMP1L, PLEKHM3, SLC45A1, IFNK, SEPHS1, LRRC36, SP7, ACTR5, GRK3, VAPA, ZNF71, MPHOSPH6, ZNF625-ZNF20, SRP19, MKS1, ZNF480,
CCNI2, GEMIN2, EEFSEC, CRAMP1, COMMD8, CITED2, ARL4C, CARD19, BBS9, TCP1, TROAP, PRSS27, C5AR2, MZB1, WDFY1, SLC39A6, FGFR1, PLPP1, PHKA2, SERPINA3, PPP1R21, ASPN, NEUROD4, ARL4A, CYB561A3,
CHIA, NMT1, EPN1, NCAPD2, TMEM120A, YPEL4, OXNAD1, FKBP4, ANKIB1, AFAP1L1, PANK3, WDR45B, YARS2, FBXL13, SLC22A23, ARMC12, ANKRD13D, DCAF10, IL24, C22orf15, HOXB6, ATXN2, STARD8, DZANK1, SLCO4A1,
OR2S2, TACC3, PTGR1, AIP, NOVA2, BCL7B, RTN4, DAP3, LCA5, USP43, INSL4, UMPS, NDUFA10, ZNF519, BCAS2, PAFAH1B2, SIRPB1, PSG2, CLTA, ZNF449, LSMEM1, RNASEH2A, NNT, USP36, PGRMC1,
HES2, TFAP2C, MAN2B2, REV1, TNIP2, NSFL1C, CYP26B1, RNF8, DYNLT2B, NDUFS4, ELAPOR1, DVL2, HOXA9, TCHP, MEST, PHYHD1, SPIN1, PUDP, PDCL3, ASPHD2, BACE1, PDP2, MAP2K2, DNAJC11, BTN3A3,
SNX15, ZFHX2, IKZF5, TRIM56, CDCA3, DNAJC12, LRRC59, CEMIP, PIK3C2B, WBP2, ADAM12, EFNA5, SELENOF, SRSF9, ARMH3, TUBGCP5, GMFG, CFAP119, NICN1, GDI1, ANKRD34A, EBAG9, ZNF586, HDAC3, SLC25A40,
TCTN2, XAB2, SOCS1, RREB1, ZFP28, POLR3GL, HOXD8, USE1, RALA, HMG20B, DCUN1D1, PLXNA2, PRKAB1, CCZ1, LDLRAD3, DDIT4L, ATG16L2, MCFD2, LTBP4, MPHOSPH8, PPP4C, SLC35B3, APELA, FBXO2, PRELID3A,
MCAM, ATRX, H2AC4, CRABP2, ZNF83, NIPSNAP2, PPP6R3, DUSP5, PCBP3, PACS2, BUB3, TMEM250, RAB5B, C1orf159, P4HA3, CD93, FNDC4, SMIM32, VRTN, CBLN2, PCDHB3, SLC38A3, FASN, CCDC150, AAMDC,
CCDC22, RAET1E, PHLDA1, TEDC1, ASL, PLCXD1, CPLANE2, MNT, SNRPD3, MOB2, RBM28, GON4L, GPR153, RFFL, LINC03042, MFSD12, ZFAT, PTPRH, TTC17, DPM2, FAM161B, IL13RA1, NRG4, POU4F1, FNDC1,
RNF185, SDHAF4, ATP5MF-PTCD1, SSH3, ZNF260, LZTS3, LRP12, TM4SF1, EPOR, SMARCAD1, SERPINB1, ABCC5, DPH1, CCDC50, VMA21, HCN1, RPL7L1, TMF1, ZNF165, KCNK7, OSBPL8, SLCO2A1, RPA3, PHF7, EIF5,
SCRT1, FMN1, RTTN, RMND5B, IKZF4, CCDC102A, LPAR1, PCCB, CYGB, INHBA, SPR, DXO, CAMTA2, MID1IP1, TSR3, PNMA8A, TMEM186, ZDHHC3, RLF, MAP4K2, GTF2H4, SLC17A7, EFHD2, R3HDM2, IKBKB,
SKAP2, SCYL1, PCYT2, PGP, STX2, PICALM, RPS11, HDLBP, TBCC, TMEM105, NFATC2, GDA, DNAAF11, SAXO5, SULF2, SYS1, C2CD2L, CNOT2, KCNJ5, NAGK, DNAI1, TYMS, HEATR4, PTPRU, CCDC78,
MRM3, ZMYM1, KIF11, NOTCH1, P3H3, RBBP4, SLC25A46, KDM3B, NUP153, HLX, CCRL2, PGCKA1, CRLF2, PACSIN2, PGAP3, CEPT1, TRPC4AP, TSC22D4, ZC3H3, FAM171B, DMWD, ACAA2, CFAP53, HAS2, ZNF365,
CELSR2, RNF169, MTNAP1, BCL2A1, PSMA6, GLI4, B3GAT1, RECQL5, SLC35G6, SEMA4B, ZNF185, LONP1, CEP15, MBL2, MTCL2, RPRD1A, HYCC2, LDB2, CDKAL1, IFRD2, LMNB2, AIDA, FAM193A, JPH1, PTPN23,
C6orf47, TIGD4, VPS72, NEDD8-MDP1, UBE2A, MACROH2A1, PIN4, DNLZ, CYFIP2, NEK1, EIF2B1, GDE1, ANG, DHRS3, SH3BGR, ABL1, IBSP, ADAM17, DAGLA, GATC, SEMA4A, SOX6, COQ4, CLCC1, TMEM200A,
OARD1, KCMF1, LY6K, FAH, COX4I1, SPPL2A, RAB11A, LRRC2, TRAJ6, TRPS1, ULK1, PLCXD2, CCDC12, FKTN, OXCT1, SPOCK3, TAX1BP1, PRICKLE3, FAM117A, AVPR2, CYRIB, FLYWCH2, ZNF878, SHANK2, NPC2,
EBF3, DNAI3, C1orf54, SERTAD3, HELLS, VRK3, DDX31, AXIN2, GABPB2, ESRRB, ZNF721, CLIP4, CDH26, GALM, ASB5, HMCN2, NR1H3, CAPG, FOXJ2, GPR135, EARS2, FSBP, PLEK, SMPD3, SUMO3,
CHKB-CPT1B, RNFT2, NOL11, SDC3, UGDH, CDNF, PARP1, DOK5, POLG, SLC52A2, CCDC85A, LRP2BP, RPL36A, TOP1MT, RAB40C, TIAM1, CORO2A, SLC25A29, RRAGB, GJC2, RAB6B, GSKIP, PANK4, SELENBP1, TMPO,
KHNYN, NOP10, AGFG2, MKRN2, QTRT2, HHLA2, MLEC, IFT56, HAPSTR1, CALM3, SLC22A13, MAGOHB, DNAI4, WDR90, IFT27, SCHIP1, CHD9, ACTL10, ORC5, TSEN34, MPI, EMSY, SCYGR2, CYP27C1, GOLT1B,
METTL21A, MRRF, KCNN2, R3HCC1, C8orf76, IST1, GNAT3, LRSAM1, PRR15L, KLHL23, CDC123, SLC9A2, TBC1D5, NXN, ZDBF2, MED22, PCSK4, GDF11, SLC22A15, UBL7, SHB, JPT2, CTNNBIP1, KPNA6, MAGI3,
JUND, SPOCD1, MOCS3, SETD5, ZBTB20, ZNF26, RPL39L, LEPR, MICOS13, USP46, CARD6, DCAF16, LAMC1, DDI2, CHST12, RSPRY1, TRPT1, UCP2, VANGL2, SAP130, KIAA1958, EIF1AX, CCDC82, ATXN10, ZC3H6,
TEX19, FANCB, DOCK1, MRPL50, CHRNA5, RPH3AL, UMODL1, BRWD1, H2AX, UGT1A5, GLO1, TGFB3, IP6K1, ZNF239, CCS, ZNF557, ADRA2C, SNUPN, VPS35, POLR2H, LRIF1, NAGS, TFPT, ITM2B, HMGN4,
EMILIN1, DHX37, AURKB, ADGRG3, RASSF3, HMGCS1, COL20A1, EIF3G, ST6GALNAC4, TBATA, MEAF6, SPC25, ECT2L, ZC3H10, HELQ, SAMSN1, PACS1, LRCOL1, POLR1C, ICAM2, LYRM9, FSTL3, SPATA13, BSG, GPR176,
FILIP1L, UNC13B, JMJD4, SLC25A12, PRDM1, NAA15, RPS19BP1, PIP5K1B, MYO9A, AP3S1, CYP4F22, TGIF2, TOM1L2, RASL11A, TMEM42, BEST2, ZNF551, IFT74, S1PR4, TIMM13, CELF5, HAUS5, TMCO4, GRB14, PPIL1,
EPHX1, F2R, DNAJC15, MARS1, PCGF1, TMEM54, C12orf42, ERFL, FANK1, MORN4, MED1, ARPC2, CIAO3, TNPO3, MAG, ALG2, EVA1C, ENTREP2, RHBG, FAM234B, STX7, CADM2, IDS, CDA, ZFPM1,
HADH, INMT, STK35, EPHB2, SURF1, ZNF57, ZNF646, LPAR6, CCNG2, PTGES2, ATP5MG, MON1B, LNX1, PLEKHM1, HSP90AB1, AZGP1, SLC61A1, UBL5, ARID1A, CCDC71, ARMCX6, ZNF133, EML1, ASF1B, HHIPL2,
TLCD3B, POLR2F, PML, PXYLP1, CENPU, FAM174B, TMC6, TFAP2E, DNPEP, TFDP2, HNRNPU, SNX14, SETD3, AGPAT5, MRPL58, SDK1, ACTR1A, PTDSS2, MED31, ACBD5, SH3BP5L, KLF15, RILPL2, RPL13, NUS1,
MAPK8IP3, STK32B, RAB3C, ZNF396, TBC1D10B, CCL2, TSNAXIP1, ARL2, DSTN, KLKB1, SCLY, EPC2, GALC, RTF2, INIP, ANKRD46, TPR, MFSD6, SLC71A1, ZNF142, ARSB, CDK11A, DDX46, HECTD2, ABCA3,
KDM6B, KCNN3, IRF3, DIS3L2, ZNF33A, CRBN, SMAD1, ABCA7, SLC9A1, LHPP, ARV1, THUMPD2, GFER, EPDR1, ARL8A, ARHGAP33, OXA1L, LRRC41, SLC1A7, GADD45GIP1, PRDM8, ZNF426, RGS19, APH1A, EFHB,
YRDC, RBM18, GANAB, MAP1LC3B, TNFAIP3, TAPBPL, RNF167, ULK3, YEATS2, MED15, FUCA2, PLEK2, ADCY6, LINS1, ITPR1, OSCP1, MFAP2, RBPMS2, CLIP2, SCAND3, CDCA5, ZBTB32, BATF, NAT10, KIAA0513,
ZNF18, SENP5, PCID2, RGS9BP, EIF5A, SHF, RALGAPA2, PTMA, MDM4, MINDY2, ZNF148, CMAS, MYL12A, TIGAR, BICDL1, RAET1L, C20orf203, FUS, SPSB1, STX1B, GRAMD4, SLC28A3, PDZD2, GPR17, ARHGAP21,
CLSTN1, NSUN7, CST5, DIXDC1, ART4, THOC3, ZNF397, UFSP2, TDRD5, ZNF607, GPRC5A, CD99L2, SLC7A2, UBE2Q2, HDGF, FAM227A, GCC2, RASA1, RCC1, PHLPP2, MARCHF3, LRWD1, CSTA, TMED1, ZMIZ2,
CP, NLRC3, PDK4, ZNF654, AAMP, ATF1, PPP1R15A, RNF212, SKIC3, PHB2, ANKS6, ZNF619, TSLIG2, MIS18BP1, ACAD8, PCLAF, KLHL11, PAFAH1B3, KIAA0753, PRKAA2, CC2D2B, KIAA0040, NCOA7, VPS28, MMP3,
DNAAF6, RASL11B, SLC35E4, SLC5A4, TSC22D2, ISLR, ACAD9, DIP2B, KIF1C, PRCC, PUS7L, CFAP20, PSMA1, PCDH1, KANSL1L, CLUH, SLC25A44, ZCWPW2, DHPS, FOXN2, DRG1, EDDM13, PSMB9, BCDIN3D, AIPL1,
USH1G, CPLX2, LEMD2, IL12B, NMUR1, STUM, ETFA, SHROOM4, PUS1, FBXO27, TM4SF19, PRR12, NOX1, RETNLB, SYT14, TMEM216, SIKE1, GCN1, NAA50, ATP5MC2, CPSF1, LPCAT2, ZNF772, MAP7, RAP1A,
FHDC1, TNNT3, JMJD1C, SLC29A2, ALDH2, SIAH1, SARS1, KRABD3, KRTAP1-4, SBK1, TSPYL1, MAP2K5, SMG5, NECAB3, C5orf22, CAP2, RPRML, KMT2C, SEPTIN10, ZNF703, FREM1, INTS1, NUP42, QNG1, GSTA5,
TAF7, CHAMP1, GYS1, STARD10, BLM, PA2G4, MCC, SUPT4H1, ATL2, USP4, KLHL42, TMIE, PARN, CYSLTR2, DKK1, RECQL, YPEL5, TMOD2, FAN1, UGP2, TPX2, SYCE2, NDUFB7, TIMM8B, CTAGE1,
TNFRSF21, RSRP1, FPR2, MALL, PARVA, MPHOSPH10, RAB3B, PBRM1, ATP6V1B1, SHOC2, NOD2, KRT3, KRT86, METAP2, ITPRIPL1, SYNDIG1L, MYL5, TTC29, TCEAL3, GNA14, AP1G2, INSR, PEAK3, TRIM27, SMIM10L1,
SIGLECL1, REXO4, ACSM1, BCAT2, TPRG1, WDR77, MED10, OGFOD3, ETV4, PIM1, GRHL1, CEP85, SV2C, OAS2, GSX2, FAM221B, URM1, DBNDD1, SPHK2, CCDC124, PODXL2, TFPI, RNF112, ZNF76, RIOX1,
TSPYL2, HLF, C16orf95, EHD3, DPYSL2, CASP4, TBKBP1, ATP5MC1, SCN1B, TMEM59, SMARCD3, HSF2BP, NELFA, RPS6KB1, AARS2, PIGV, ZNF268, EMC8, PSG8, EIF2B4, CENPC, BORCS5, UFL1, ZMYM4, RALGAPA1,
CRIP3, VTI1B, PAX9, ZFAND4, PET100, SLC35H1, INTS15, RPL26, IQCM, TMEM63A, TMEM128, MRPS24, KRT7, FIBIN, NTN3, RASSF5, PRSS3, ACKR2, ARHGDIG, GRHL3, COPS9, PIGS, INO80B-WBP1, H2BC5, SETMAR,
MSN, MBOAT7, DIAPH1, DISC1, CDT1, MITD1, ISG20L2, ZFYVE21, MRPL54, CACTIN, MEF2A, GGA3, ZNF280D, SPATA33, AARSD1, TRAPPC9, OR56A3, FLCN, GNAZ, DHRS1, KCNE1, XIRP2, PXMP2, PCDHGA9, COA6,
KCTD4, CFAP210, TEAD4, DPF3, TRMT112, SNPH, ATP7B, TWIST1, ZNF675, MAN2A1, HHEX, HIVEP2, DENND3, RPS5, PEBP4, CCDC125, PPY, EFCAB12, GCLM, RNASEH1, CREBZF, ROPN1L, ARMCX1, ZNF462, ATR,
CIB3, TRIM36, TRAPPC6B, TMT1A, C1orf210, AGO3, LMO4, MICU3, BRI3, OSBP2, CCNE1, TMEM260, STARD7, HMX3, VWA5B2, AGTPBP1, ERCC5, PLPP3, KLF7, DOCK9, TMEM231, RNF123, MST1, CALCB, INO80C,
NDUFS5, KIF20A, EXOSC9, CDCP2, PON2, SGK1, EIF1AD, TMEM115, ZBTB45, SMPD4, SP140L, PCDHGC3, OLFML3, BRWD3, RMND1, SNAPC1, HNRNPAB, ATMIN, CTCF, ZSWIM4, S100PBP, RAB27B, MERTK, RHOH, QKI,
MTBP, ZNF382, RCOR3, SULF1, KRTAP5-5, PRSS35, AADAT, MROH8, GNPTAB, RPA2, NFYB, NCBP3, CNN2, EIF3A, SENP7, TSEN15, LONRF3, RFC1, TFB2M, OR13J1, AZIN2, IFNAR1, GCH1, FBXO43, LRRC3,
MFAP1, ROCK2, ADAM22, KAT6B, GRSF1, NDFIP1, UMAD1, JAKMIP2, NOS3, HTR2B, WAS, ZBTB11, UBE2W, RHPN2, CCNA2, KLHL41, MAN2B1, MAGED1, GTPBP8, SNAI3, PIAS3, ATG7, KLLN, NKX6-1, ZNF251,
CYRIA, PI4KA, DNAAF2, SGMS1, LAPTM4A, CHID1, CCDC47, SPECC1L, ESCO1, CPSF4L, ARHGEF16, CALML3, UBE2E2, CAVIN2, FRAT2, RNF13, NCKAP5, EEF1A2, ICE1, PEX39, PACSIN3, CCDC117, OR10G3, LDAF1, IPO11,
PTGR3, RBMXL3, RSBN1, ARHGAP44, TMEM87B, RFX3, EYA3, MYO18B, CALM2, DDX20, TGOLN2, FER, NUDT12, SERPINB13, ENTPD7, RCC2, CLIC5, SMIM38, SCX, KANK4, FSD1L, ACADS, ARK2N, MARCHF6, FCGRT,
CFAP68, ANTXR2, YTHDF2, SLC44A1, SLC25A10, TEKTIP1, HINT3, PRORP, PARD3, PPP3CB, NMRK1, RIOX2, MIOS, DNMT3A, KALRN, SNTG1, MTCL1, CDKN2AIP, ATRNL1, IL11, MT1M, DHRS7, PELP1, MBTPS2, DYNLT2
